# lateral preoptic area

Organism: Mus musculus
Source: Alliance of Genome Resources curated wild-type expression
Aspect: anatomical structure

Genes expressed here (10):
- Dmrtb1 (DMRT-like family B with proline-rich C-terminal, 1): (TS28, RNA in situ) PMID:41630050; (TS26, RNA in situ) PMID:41630050
- Epha5 (Eph receptor A5): (TS28, knock-in reporter) PMID:19326470
- Foxp1 (forkhead box P1): (TS25, RNA in situ) PMID:12711548; (TS23, RNA in situ) PMID:12711548
- Htr1a (5-hydroxytryptamine (serotonin) receptor 1A): (TS22, RNA in situ) PMID:16824687
- Htr1b (5-hydroxytryptamine (serotonin) receptor 1B): (TS22, RNA in situ) PMID:16824687
- Htr1d (5-hydroxytryptamine (serotonin) receptor 1D): (TS24, RNA in situ) PMID:16824687; (TS22, RNA in situ) PMID:16824687; 1 more
- Htr1f (5-hydroxytryptamine (serotonin) receptor 1F): (TS24, RNA in situ) PMID:16824687; (TS22, RNA in situ) PMID:16824687
- Rxfp3 (relaxin family peptide receptor 3): (TS26, RNA in situ) PMID:15351514; (TS24, RNA in situ) PMID:15351514
- Tafa1 (TAFA chemokine like family member 1): (TS28, knock-in reporter) PMID:32123192
- Tmeff1 (transmembrane protein with EGF-like and two follistatin-like domains 1): (TS28, RNA in situ) PMID:11025219

Identifier: EMAPA:35483
Parent terms: is a preoptic area; part of hypothalamus lateral zone
